Organism: Homo sapiens
Source: ChEA3 tissue library, other lower GI
Content: genes co-expressed with the factor in samples of this tissue

Co-expressed genes (300):
ACTN2, ARHGAP36, MYMK, VGLL2, MYH3, MYH8, MYL1, KLHL41, TNNT3, DUSP29, PAX7, SLN, MYF5, ACTA1, PRR32, CACNG1, CHRND, MYL11, MYL4, TNNI2, LRRC30, CAV3, CKM, TRDN, ACTC1,
RPS23P8, DADB-110M10.7, XXBAC-BPG32J3.19, MYBPH, CSRP3, MUC12, NEB, AQP12B, MYBPC1, TNNC2, MYF6, CHRNG, OR5M3, SUMO2P6, ASB10, RP11-197P3.1, FGF4, DUSP13B, MTCYBP18, GOLGA6L11P, LRRC14B, PPY, RP3-407E4.2, EEF1A2, SRL,
AC090498.1, UNC45B, MYH7, CASQ2, HJV, CA3, DRD5P2, HMGB1P28, APOBEC2, RYR1, XIRP2, EBF3, OR4E1, MYOM1, RP11-76N22.1, MYOM2, XIRP1, IGF2, OR5M11, RP11-444K7.8, FGF6, DHRS7C, CACNG5, KRTAP12-2, RP11-738O11.13,
EIF4A1P3, PPP1R26P2, MYL2, OR2G3, MYOZ2, SPRR2C, NMRK2, KIF5C, EEF1A1P5, PAX4, PRELID1P2, RPL7P1, RP3-407E4.3, OR1D5, CTB-23I7.1, MYOD1, RP11-958N24.2, TNNI1, AC073465.2, TIMD4, AC016708.2, DCX, ARID3A, RBBP4P5, KIF1A,
CICP1, SLC25A6P1, ELAVL3, RIMS4, PKD1P5, STAB2, IQCF2, MYOG, RPS23P3, CH17-53B9.4, DEFB127, MICC, OR6N2, RP11-737F10.1, OR4F14P, RP11-866E20.1, AC139712.2, TAS2R16, KRTAP12-3, LL0XNC01-37G1.2, RPS27P20, RP4-614C10.4, RP11-356K22.1, TEX13A, OR2T27,
RP11-655B23.1, RP11-753E22.3, RPL7AP69, ARPP21, LDB3, COL2A1, HES3, RPL17P37, RP1-161C16.1, ASB5, TFAMP2, OR11H2, PRYP4, IGLCOR22-2, RP11-412B14.2, KRTAP9-8, RP11-626K17.5, KRTAP6-3, RP5-1024G6.9, RP11-13L2.1, AC010492.5, PEG10, CTD-2287O16.1, RP11-139G7.1, RP11-603B13.1,
RP3-406C18.1, AC108059.1, AC138645.1, BSNDP4, CTD-2616J11.15, DEFT1P, KRT127P, KRTAP12-4, MTCO1P52, MTCO1P56, MTCYBP15, MTND4LP10, RP11-362I1.2, RP11-5P18.11, RP11-776A13.4, RP4-668E10.2, RP5-901A4.5, RP6-29D12.2, RPL39P31, RP11-578F21.4, RP11-58O3.1, RP11-805L22.1, RP11-393N21.1, SERPINA13P, RP11-401F2.2,
KRTAP10-8, MTCO2P23, RP11-960H2.1, RPL23AP16, CRYGB, CDRT15P5, MTCYBP8, ECM1P1, RP1-249H1.3, RP1-31B8.1, PHB1P14, AHCYP3, GKN1, RP11-583F24.4, RP11-128A6.3, KLHL40, AC138517.5, ARAFP2, VN1R8P, ATP1B4, RP11-728L1.1, KRTAP19-4, OR4D7P, ASS1P5, RP11-511B23.4,
KRTAP21-4P, RP11-21I4.2, OR5M7P, TBC1D3P4, CTB-60E11.11, CTB-147N14.7, CYP2C44, RP11-273P3.1, RP11-556I14.3, USP9YP26, ZCCHC13, ZNF971P, RP11-368N21.1, SP6, OR7E99P, RP11-633G11.1, CTD-2557P19.4, RP11-822P1.1, AC135999.2, OR13H1, MRPS11P1, OR3A4P, CSN3, SIGLEC29P, MUC5B,
CH507-254M2.5, RP11-1281K21.9, RP11-693J15.3, HSD17B7P1, IGLVV-66, ATP5MC1P7, MTCL1P1, CTD-2007F2.1, ATP1A3, RP11-185H22.1, RP11-302M6.4, RP11-432M24.4, XPO6P1, MC3R, MAPT, RP11-510M2.4, SSU72P1, ATP5MGP7, RP11-361A23.2, SPRR4, DUX4L45, PIEZO1P2, RP11-59E19.3, PLP1, SCN4A,
MTND4P5, RP11-629O19.1, PPIAP14, AC006483.5, HMGB1P32, LL0XNC01-116E7.4, CLRN2, MAGEB1, APOOP4, OR5M2P, RP11-168J5.2, RP13-324D24.1, SIGLEC21P, CST13P, RP11-529A4.12, OR10P1, OR10Z1, OR51G2, PYY3, SUN5, TNNT2, TEX28, OR1I1, RP11-375A20.1, OR8I2,
CH507-254M2.4, TAAR5, RBM22P6, CTB-23I7.3, DPYSL5, RP11-22N12.2, RP11-497K15.1, PRUNE1P1, RP11-296L22.7, PIGFP3, RP11-549A6.1, CH17-333M13.1, XXBAC-BPGBPG34I8.1, H2AC1, WDR95P, RP11-554D14.1, OR10T1P, MTND2P33, RP11-109P14.2, RP11-230C9.1, RP11-420H19.1, RP3-399J4.2, NOS1, RPL31P28, LGSN

Transcription factor: DBX1 (developing brain homeobox 1)
